# NBPF10

Organism: Homo sapiens
Source: miEAA, miRTarBase mature

microRNAs (25):
hsa-miR-3617-5p, hsa-miR-4789-3p, hsa-miR-329-3p, hsa-miR-1250-3p, hsa-miR-5011-5p, hsa-miR-3941, hsa-miR-4798-3p, hsa-miR-6516-3p, hsa-miR-216b-3p, hsa-miR-8485, hsa-miR-342-3p, hsa-miR-4789-5p, hsa-miR-549a-3p, hsa-miR-3942-3p, hsa-miR-1324, hsa-miR-362-3p, hsa-miR-30d-3p, hsa-miR-603, hsa-miR-30e-3p, hsa-miR-641, hsa-miR-7154-5p, hsa-miR-1277-5p, hsa-miR-190a-3p, hsa-miR-8060, hsa-miR-30a-3p
